Organism: Schizosaccharomyces pombe
Source: PomBase single-locus phenotype annotations

Genes whose perturbation gives this phenotype (4):
- atm1 (ABC family Fe transporter Atm1): atm1delta (deletion, microscopy) PMID:16306692
- end4 (clathrin adaptor End4): end4delta (deletion, microscopy) PMID:15300681
- sec8 (exocyst complex subunit Exo4): sec8-1 (partial_amino_acid_deletion, Not assayed or wild type, microscopy) PMID:16141239
- ypt7 (GTPase Ypt7): ypt7delta (deletion, microscopy) PMID:16141239; ypt7delta (deletion, microscopy) PMID:15300681

Further genes annotated to more specific terms (23):
- vps901 (guanine nucleotide exchange factor Vps901)
- tea2 (kinesin family plus-end directed microtubule motor Tea2)
- sid1 (PAK-like GC kinase Sid1)
- cdc15 (F-BAR domain protein Cdc15)
- sec3 (exocyst complex subunit Sec3)
- shk1 (PAK-like kinase Shk1)
- dip1 (endocytosis protein Dip1)
- arp2 (ARP2/3 actin-organizing complex actin-related protein subunit Arp2)
- cat1 (plasma membrane arginine/lysine amino acid transmembrane transporter Cat1)
- eng2 (endo-1,3(4)-beta-glucanase)
- ank1 (ankyrin repeat-containing protein)
- wsp1 (actin assembly factor)
- bzz1 (diacylglycerol-binding protein Bzz1)
- smn1 (SMN complex subunit Smn1/Gem1)
- any1 (arrestin-related substrate adaptor Any1)
- cdc7 (serine/threonine protein kinase SIN pathway Cdc7)
- btn1 (battenin CLN3 family protein)
- act1 (actin)
- myo1 (myosin I myo1)
- erg2 (C-8 sterol isomerase Erg2)
- asp1 (inositol hexakisphosphate kinase/inositol pyrophosphate synthase)
- sid2 (serine/threonine protein kinase (NDR family) Sid2)
- fim1 (fimbrin)

Phenotype: abnormal endocytosis during vegetative growth
A cellular process phenotype observed in the vegetative growth phase of the life cycle in which endocytosis is abnormal. Endocytosis is a vesicle-mediated transport process in which cells take up external materials or membrane constituents by the invagination of a small region of the plasma membrane to form a new membrane-bounded vesicle. A phenotype may affect endocytosis of all cargoes, or of specific cargo such as a particular protein.
Identifier: FYPO:0000034
Synonyms: abnormal actin-mediated endocytosis during vegetative growth; endocytosis defects during vegetative growth
Parent terms: is a abnormal vesicle-mediated transport during vegetative growth; is a abnormal endocytosis
Child terms with annotated genes: abolished endocytosis during vegetative growth (5); decreased endocytosis during vegetative growth (14); decreased rate of endocytosis during vegetative growth (2); delayed onset of endocytosis during vegetative growth (1); increased endocytosis during vegetative growth (1); endocytosis restricted to old cell end (1); abolished equatorial endocytosis during mitosis (3)
